Gene set: FNTB
Species: Homo sapiens
Database: Harmonizome dataset Pathway Commons Protein-Protein Interactions
Description: farnesyltransferase, CAAX box, beta.  (NCBI Entrez Gene Database, 2342)
Link: http://www.ncbi.nlm.nih.gov/gene/2342
Set type: interacting protein
Association: protein-protein associations from low-throughput or high-throughput protein-protein interaction data
Measurement: association by data aggregation

Genes (273):
ABCD3, ACACA, ACSL4, ACSS2, ACTA2, ACTB, ACTG1, ACTN1, AGR2, AIMP1, ALYREF, ANPEP, ANXA11, ANXA2, ANXA7, AP1B1, AP3S1, ARCN1, ARF1, ARFGEF2, ARHGAP1, ARHGDIB, ARRB1, ASAH1, ATP6V1B2,
ATP6V1H, BABAM2, BAG6, BPNT1, BZW1, BZW2, C11orf58, CAND1, CAPG, CAPZA1, CAPZA2, CAPZB, CASP3, CBS, CCDC22, CCDC8, CCNA2, CD9, CENPF, CES2, CFL1, CLTA, CLTC, CLTCL1, COASY,
COG1, COG4, COG6, COPA, COPB1, COPB2, COPG1, COPG2, COPS2, COPS3, COPS4, COPS5, COPS6, COPS7A, COPS7B, COPS8, COPZ1, CREBBP, CSE1L, CUL2, CUL3, CUL4A, CYFIP1, DCAF7, DCTN2,
DNAAF5, DNM2, DRG1, DSTN, DTYMK, DYNC1H1, DYNLL1, DYNLL2, DYRK1A, E2F1, ECPAS, EFHD2, EHD1, ELMO1, ENO1, EP300, EPB41L2, ESYT1, EXOC4, EZR, FAM117A, FAM117B, FAM53C, FANCD2, FANCI,
FASN, FIG4, FLNA, FLNB, FLNC, FNTA, FUBP1, G6PD, GAPDH, GBP1, GDI1, GLCCI1, GLMN, GNE, GNGT1, GPA33, GPN1, HDAC6, HMGB1, HNF1A, HNF4A, HRAS, HUWE1, ILF3, IPO4,
IPO5, IQGAP1, IQGAP2, IQGAP3, KIAA0232, KIF5B, KLC4, KNTC1, KPNB1, KRAS, LAP3, LASP1, LDHA, LGALS4, LTN1, LZTS2, MAP7, MAPK3, MAPK8, MINPP1, MROH1, MSN, MVB12A, MX1, MYH11,
MYH14, MYH9, MYL12B, MYL6, MYL6B, MYO1B, MYO1C, MYO1E, MYO1F, MYO6, NADSYN1, NAP1L1, NCKAP1, NEDD4, NPLOC4, NPM1, NTPCR, OLA1, OSBP, OXSR1, PAICS, PCBP1, PCNA, PDCD6, PDIA3,
PDXK, PFKFB2, PFKL, PFKM, PFKP, PHGDH, PIP4K2C, PKM, PLA2G4A, PLCD3, PLEK2, PLIN3, PLS1, PPIA, PPIB, PPP1R3F, PPP2R1A, PRDX1, PRKAR1A, PRKCA, PRKDC, PRPS2, PTER, PTP4A2, PTP4A3,
PYGB, RAB10, RAB11A, RAB11B, RAB5B, RAB5C, RAB7A, RAC1, RAC2, RACK1, RAN, RAP2A, RB1, RBL1, RBL2, RCC2, RNF169, RPRD1A, RRAS2, RSU1, SCP2, SEC23A, SEPTIN2, SEPTIN7, SEPTIN9,
SERBP1, SERPINB1, SERPINB6, SET, SGTA, SIPA1L1, SMG1, SNX2, SPTAN1, SPTBN1, SRP14, SRP68, SRP72, ST13P4, STARD10, STAT1, STAT3, STRN3, SUPT16H, TAF1, TAGLN2, TALDO1, TKFC, TLN1, TMPO,
TNPO1, TP53I3, TPM3, TPT1, TRIM28, TROAP, TTC39B, UBA1, UBC, UBE2O, UBQLN1, UBXN1, UGGT1, UNC45A, VAC14, VPS35, VSNL1, WDR11, XPO1, XPO5, XPO7, XPOT, ZW10
